PMC2080626-pone.0001226.s001.xls-lower In EGFR Mutant Cell lines-Unnamed 4 EGFR
Homo sapiens, Enrichr library Rummagene kinases

Study: PMC2080626
Set type: gene sets mined from supplementary tables of open-access papers
Resource: https://rummagene.com/

Genes (23):
CAPN10, ADM, COL5A2, PRDM13, RBIS, KPNB1, NPM3, NRN1, SALL3, PLAAT1, FECH, MTAP, DLX2, KIF21A, JAM3, ANAPC7, LHX2, PGD, POGLUT2, PDIA2, CAST, PDE3B, EIF4B
